ZNF18 human tf ARCHS4 coexpression
Homo sapiens, Enrichr library ARCHS4 TFs Coexp

Set type: genes whose expression correlates most with the named gene across public RNA-seq samples
Resource: http://amp.pharm.mssm.edu/archs4

Genes (299):
ABRAXAS1, AC004019.10, AC006011.4, AC008694.2, AC009245.3, AC010468.1, AC012501.3, AC079250.1, AC097711.1, AC110926.4, AC125238.2, ADPRM, AL022067.1, ALKAL1, ANO8, AP3S1, APEX1, APEX2, APOC1P1, ARHGAP15, ARHGDIB, ARMC8, ASF1A, ATG4C, ATG5,
ATP6V0E1P1, ATP6V1G1P3, BAG4, BNIP3P5, BORCS8, BX255923.2, C14orf39, C2orf92, C6orf62, CAPZA1, CCDC163, CDC42SE2, CDCA7, CDK7, CEP83, CLBA1, COPS3, COX14, COX6B2, CRLF3, CTC-451P13.1, CTD-2192J16.15, CTD-2192J16.17, CTD-2194F4.2, CTD-2235C13.1,
CTD-2290C23.1, CTD-2349B8.1, CTD-3105H18.18, DAZL, DCAF13, EEF1A1P1, EEF1A1P11, EEF1A1P13, EEF1A1P14, EEF1A1P16, EEF1A1P19, EEF1A1P22, EEF1A1P25, EEF1A1P9, EEF1B2P3, EEF1B2P6, EEF1GP5, EIF2S3, EIF4E, EIF4EP2, ELOCP19, EMC4, ERCC5, EXOSC5, EXOSC7,
EXOSC9, FAAP24, FAM30B, FAM30C, FASTKD2, FBXO4, FCRLA, FRG1FP, FRG1HP, GALNTL5, GAPDHP23, GAPDHP32, GNAI1, GTF2H2C_2, H3-3B, HLA-DOB, HMGB3P4, HMGN2P17, HNRNPA1L2, HNRNPA1L3, HSPA8P4, HSPA8P8, HSPD1P1, HVCN1, HYAL4,
IGLV2-5, IQGAP2, IZUMO1, KLF7P1, LDHAL6A, LDHBP2, LLNLR-285B5.1, LRRC37A13P, LRRC75A, LRRC8C, LSM12, LYG2, LYPLA1, MAD2L1BP, MED4, MORF4L1P1, MRM2, MRPL15, MRPL44, MRPL48, MRPS18B, MTND5P26, MTPAP, NANOGP1, NDUFV2P1,
NLRP12, NMI, NOP58, NPM1P18, NPM1P21, NPM1P23, NPM1P24, NPM1P31, NPM1P33, NPM1P34, NPM1P36, NPM1P37, NPM1P39, NPM1P42, NPM1P47, NPM1P5, NPM1P50, NPM1P6, NPM1P9, NUP50, OMA1, OR3A2, OR7D2, OSER1, PAM16,
PDCD6IPP2, PDCL3, PIP4K2A, PIWIL2, PKNOX1, PRAM1, PSMC1P1, PSMD4, PTGES3L-AARSD1, PYCARD, RANGRF, RBMXP2, RLIG1, RNF125, RNF138, RP1-130G2.1, RP1-232L24.4, RP1-76C18.1, RP11-100N21.1, RP11-1018J11.1, RP11-104G3.2, RP11-118H4.1, RP11-134E15.2, RP11-134F2.8, RP11-134G8.6,
RP11-163G10.2, RP11-213G2.5, RP11-234A1.1, RP11-234B24.6, RP11-244E17.1, RP11-24M17.3, RP11-342F17.1, RP11-343H5.4, RP11-345P4.6, RP11-355O1.7, RP11-383G10.3, RP11-435F17.1, RP11-44F14.1, RP11-472F14.4, RP11-490G8.1, RP11-500M8.7, RP11-553N16.1, RP11-564A8.4, RP11-578O24.2, RP11-638I8.1, RP11-69L16.5, RP11-71H17.1, RP11-762I7.5, RP11-771F20.1, RP11-791G16.2,
RP11-7D5.2, RP11-80H18.3, RP11-83M16.3, RP3-461F17.3, RPL21P28, RPL23AP89, RPL29P19, RPL34P21, RPL3P7, RPL5P22, RPL5P27, RPL7P1, RPL7P12, RPL7P13, RPL7P23, RPL7P32, RPL7P33, RPL7P38, RPL7P44, RPL7P47, RPL7P58, RPL7P59, RPL7P6, RPL7P8, RPL9P3,
RPL9P32, RPP40, RPS26P3, RPS3AP25, RPS3AP26, RPS3AP39, RPS3AP41, RPS3AP43, RPS3AP47, RPS3AP49, RPS3AP5, RPS3AP6, RPS6, RPS7P10, RPS8P6, RPSAP12, RPSAP19, RPSAP54, RPSAP66, RPSAP76, RXYLT1, SCN11A, SDHAF2, SERPINB1, SETMAR,
SLC25A5, SLC25A5P2, SLC25A5P3, SLC25A5P8, SLC30A2, SLC66A3, SMIM11B, SOX3, SPAG7, SPCS2, SPINK2, SRSF7, ST13P11, STPG1, STX8, SYNJ2BP-COX16, SYPL1, TAF1L, TAF9, TARS2, TBC1D7, TBP, THUMPD1, TIMM21, TMEM134,
TNRC6B, TOPORS, TPT1P6, TPTE2P2, TRA2A, TREX1, TRIM13, TRIM22, TRPC5, VDAC1P7, VN1R87P, WDR43, XKR5, ZBTB35, ZDHHC4P1, ZFP36L2, ZNF114, ZNF215, ZNF550, ZNF619, ZNF674, ZNF716, ZNF814, ZNHIT3
